Organism: Homo sapiens
Source: miEAA, GO Annotations mature

microRNAs (1):
- hsa-miR-200c-3p

microRNA set: negative regulation of neuron death (GO:1901215)
